# Arl13b

Organism: Mus musculus
Source: miEAA, NPInter mature

microRNAs (6):
- mmu-miR-377-3p
- mmu-miR-208a-3p
- mmu-miR-143-3p
- mmu-miR-665-3p
- mmu-miR-668-3p
- mmu-miR-499-5p
